Phenotype: Short eyelashes
Species: Homo sapiens
Database: Human Phenotype Ontology gene annotations
Description: Decreased length of the eyelashes (subjective).
Identifier: HP:0010764
Synonyms: Decreased length of eyelashes
Parent terms: is a Abnormal eyelash morphology

Genes with this phenotype in their diseases (4):
- AXIN2 (axin 2): oligodontia-cancer predisposition syndrome (OMIM:608615, 1/5)
- DRG1 (developmentally regulated GTP binding protein 1): Tan-Almurshedi syndrome (OMIM:620641, 3/4)
- LSS (lanosterol synthase): hypotrichosis 14 (OMIM:618275, 2/6)
- WNT10A (Wnt family member 10A): tooth agenesis, selective, 4 (OMIM:150400, 4/11)
